# TG(22:1(13Z)/20:0/22:5(7Z,10Z,13Z,16Z,19Z))

Organism: Homo sapiens
Source: Harmonizome dataset HMDB Metabolites of Enzymes
Set type: metabolite
Association: protein-metabolite associations by manual literature curation
Measurement: association by literature curation

Genes (34):
APOA1, APOA4, APOA5, APOB, APOC3, APOE, CD36, CEL, CES1, CETP, CPT1A, CPT1B, CPT2, DGAT1, DGAT2, LIPA, LIPC, LIPE, LIPF, LIPG, LPL, MGLL, MOGAT1, MOGAT2, MOGAT3,
MTTP, P4HB, PLB1, PNLIP, PNLIPRP1, PNLIPRP2, PNPLA3, PNPLA4, SLC27A1

Link: http://www.hmdb.ca/metabolites/HMDB51490
